Organism: Homo sapiens
Source: Enrichr library Orphanet Augmented 2021
Set type: genes associated with a disease
Resource: http://www.orphadata.org/

Genes (101):
- LRP6 (LDL receptor related protein 6)
- FHOD3 (formin homology 2 domain containing 3)
- TJP1 (tight junction protein 1)
- HSPB8 (heat shock protein family B (small) member 8)
- APBB2 (amyloid beta precursor protein binding family B member 2)
- RHBDF1 (rhomboid 5 homolog 1)
- BCAR1 (BCAR1 scaffold protein, Cas family member)
- DAG1 (dystroglycan 1)
- KIRREL1 (kirre like nephrin family adhesion molecule 1)
- ENAH (ENAH actin regulator)
- TENM3 (teneurin transmembrane protein 3)
- ADGRA3 (adhesion G protein-coupled receptor A3)
- TEAD1 (TEA domain transcription factor 1)
- COL4A6 (collagen type IV alpha 6 chain)
- LGR4 (leucine rich repeat containing G protein-coupled receptor 4)
- FIGN (fidgetin, microtubule severing factor)
- PARVA (parvin alpha)
- FAT1 (FAT atypical cadherin 1)
- MID1 (midline 1)
- LRIG3 (leucine rich repeats and immunoglobulin like domains 3)
- GLI3 (GLI family zinc finger 3)
- RAI14 (retinoic acid induced 14)
- GJA1 (gap junction protein alpha 1)
- HSPA12A (heat shock protein family A (Hsp70) member 12A)
- TANC1 (tetratricopeptide repeat, ankyrin repeat and coiled-coil containing 1)
- ADGRL2 (adhesion G protein-coupled receptor L2)
- KIAA1217 (KIAA1217)
- MAP1B (microtubule associated protein 1B)
- ANTXR1 (ANTXR cell adhesion molecule 1)
- LYPD6 (LY6/PLAUR domain containing 6)
- PTPRU (protein tyrosine phosphatase receptor type U)
- ASAP3 (ArfGAP with SH3 domain, ankyrin repeat and PH domain 3)
- PTK2 (protein tyrosine kinase 2)
- ARHGEF17 (Rho guanine nucleotide exchange factor 17)
- ROBO1 (roundabout guidance receptor 1)
- DLG5 (discs large MAGUK scaffold protein 5)
- LARP6 (La ribonucleoprotein 6, translational regulator)
- PFN2 (profilin 2)
- TMEM47 (transmembrane protein 47)
- ADCY6 (adenylate cyclase 6)
- EPB41L1 (erythrocyte membrane protein band 4.1 like 1)
- EGFR (epidermal growth factor receptor)
- OBSL1 (obscurin like cytoskeletal adaptor 1)
- AADAT (aminoadipate aminotransferase)
- NR2F2 (nuclear receptor subfamily 2 group F member 2)
- LRP4 (LDL receptor related protein 4)
- PTPRK (protein tyrosine phosphatase receptor type K)
- GNG12 (G protein subunit gamma 12)
- SHROOM2 (shroom family member 2)
- NAV2 (neuron navigator 2)
- DOCK1 (dedicator of cytokinesis 1)
- WWTR1 (WW domain containing transcription regulator 1)
- CADPS2 (calcium dependent secretion activator 2)
- SMARCA1 (SNF2 related chromatin remodeling ATPase 1)
- COL12A1 (collagen type XII alpha 1 chain)
- PTPRF (protein tyrosine phosphatase receptor type F)
- SCARA3 (scavenger receptor class A member 3)
- RBFOX2 (RNA binding fox-1 homolog 2)
- PLXNB1 (plexin B1)
- LAMB2 (laminin subunit beta 2)
- LAMB1 (laminin subunit beta 1)
- MAGI1 (membrane associated guanylate kinase, WW and PDZ domain containing 1)
- NCKAP1 (NCK associated protein 1)
- COL4A2 (collagen type IV alpha 2 chain)
- PARD3B (par-3 family cell polarity regulator beta)
- CDC42BPA (CDC42 binding protein kinase alpha)
- CCN1 (cellular communication network factor 1)
- MPDZ (multiple PDZ domain crumbs cell polarity complex component)
- FERMT2 (FERM domain containing kindlin 2)
- AMOTL2 (angiomotin like 2)
- PRKAA2 (protein kinase AMP-activated catalytic subunit alpha 2)
- SEMA3F (semaphorin 3F)
- NUAK1 (NUAK family kinase 1)
- COL4A5 (collagen type IV alpha 5 chain)
- PTPN21 (protein tyrosine phosphatase non-receptor type 21)
- GPC1 (glypican 1)
- RND3 (Rho family GTPase 3)
- CAP2 (cyclase associated actin cytoskeleton regulatory protein 2)
- EFEMP1 (EGF-like fibulin extracellular matrix protein 1)
- PARD3 (par-3 family cell polarity regulator)
- FLRT3 (fibronectin leucine rich transmembrane protein 3)
- CHST3 (carbohydrate sulfotransferase 3)
- SH3D19 (SH3 domain containing 19)
- YAP1 (Yes1 associated transcriptional regulator)
- DAB2IP (DAB2 interacting protein)
- MARK1 (microtubule affinity regulating kinase 1)
- TSPAN6 (tetraspanin 6)
- KITLG (KIT ligand)
- GPX8 (glutathione peroxidase 8 (putative))
- FRAS1 (Fraser extracellular matrix complex subunit 1)
- TUSC3 (tumor suppressor candidate 3)
- CPE (carboxypeptidase E)
- PACSIN3 (protein kinase C and casein kinase substrate in neurons 3)
- FKBP10 (FKBP prolyl isomerase 10)
- LIFR (LIF receptor subunit alpha)
- PTPRG (protein tyrosine phosphatase receptor type G)
- PCDH7 (protocadherin 7)
- PLS3 (plastin 3)
- DDAH1 (dimethylarginine dimethylaminohydrolase 1)
- DST (dystonin)
- LAMA5 (laminin subunit alpha 5)

Gene set: X-linked Alport syndrome ORPHA:88917
